Lymphoblastic lymphoma
Homo sapiens, Enrichr library Rare Diseases AutoRIF ARCHS4 Predictions

Set type: genes associated with a disease
Resource: https://amp.pharm.mssm.edu/geneshot/

Genes (200):
ABCA7, ACAP1, ADAM8, ADCY7, ADGRE5, AKNA, ALOX5, AOAH, AP5B1, APBB1IP, APOBR, ARAP1, ARHGAP25, ARHGAP27, ARHGAP30, ARHGAP4, ARHGAP45, ARHGAP9, ARHGEF1, ARHGEF2, ARRB2, ATP2A3, CARD11, CARMIL2, CCDC69,
CCDC88B, CCDC88C, CD37, CD53, CDC42SE1, CHST11, CORO1A, CORO7, CRTC2, CSF2RB, CSK, CTB-133G6.1, CYTH1, CYTH4, DEF6, DENND1C, DENND4B, DNM2, DOCK2, DOCK8, DOK3, EFHD2, EHBP1L1, ELF4, ELL,
EML3, ETS1, EVI2B, FAM53B, FBRS, FERMT3, FGR, FMNL1, FNBP1, GAK, GBP2, GMIP, GNAI2, GPSM3, GRK2, GRK6, HCK, HCLS1, HLA-A, HLA-B, HLA-E, ICAM3, IKZF1, IL10RA, IL16,
IL17RA, IL4R, INPP5D, IRF1, IRF5, ITGAL, ITGAX, JAK3, KDM2A, KLF13, LAPTM5, LCP1, LCP2, LGALS9, LIMD2, LRCH4, LSP1, LYN, MAN2B1, MAP4K1, MBNL1, MCL1, MGAT1, MLLT6, MOB3A,
MYO1F, MYO1G, MYO9B, NADK, NBEAL2, NCF1, NCF1B, NCF1C, NCF2, NCKAP1L, NFKB2, NLRC5, NOD2, NOP53, NRROS, NUP210, OGFR, P2RY8, PACS1, PARP10, PARVG, PBX2, PIK3AP1, PIK3CD, PIK3CG,
PIK3R5, PLCB2, PLEKHA2, PPM1M, PPP1R18, PPP6R1, PREX1, PRKCD, PRMT2IP, PSD4, PTK2B, PTPN6, PTPRC, RAC2, RAPGEF1, RASA3, RASAL3, RASGRP2, RASSF5, RCSD1, RELB, RELT, RHOG, RIN3, RNF166,
RPS6KA1, RUNX3, SASH3, SBNO2, SEPTIN9, SF1, SH3BP1, SHKBP1, SIPA1, SLC12A6, SMAP2, SPI1, SPN, SSH2, STAT5A, STAT5B, STAT6, STK4, STX11, STXBP2, SUN2, SYK, SYNE3, TAGAP, TAP1,
TBC1D10C, TBC1D2B, TCIRG1, TEP1, TFEB, TGFB1, THEMIS2, TLN1, TMC6, TMC8, TNFRSF14, TNFRSF1B, TNIP1, TRANK1, TRAPPC10, TRIM25, TYK2, UBA7, UNC13D, VASP, VAV1, VSIR, WAS, WDFY4, WIPF1
